Organism: Homo sapiens
Source: Enrichr library Cancer Cell Line Encyclopedia
Set type: genes highly expressed in a cancer cell line relative to other lines
Resource: https://portals.broadinstitute.org/ccle/home

Genes (74):
- ACTG2 (actin gamma 2, smooth muscle)
- ADAM12 (ADAM metallopeptidase domain 12)
- AMPH (amphiphysin)
- C1QTNF2 (C1q and TNF related 2)
- CCN4 (cellular communication network factor 4)
- CD248 (CD248 molecule)
- CH25H (cholesterol 25-hydroxylase)
- COL5A3 (collagen type V alpha 3 chain)
- COLEC12 (collectin subfamily member 12)
- COPS8 (COP9 signalosome subunit 8)
- COX7A1 (cytochrome c oxidase subunit 7A1)
- CRISPLD2 (cysteine rich secretory protein LCCL domain containing 2)
- CSMD2 (CUB and Sushi multiple domains 2)
- CXCL12 (C-X-C motif chemokine ligand 12)
- DMRTA2 (DMRT like family A2)
- DOK5 (docking protein 5)
- DPT (dermatopontin)
- EFS (embryonal Fyn-associated substrate)
- FAM218A (family with sequence similarity 218 member A)
- FITM2 (fat storage inducing transmembrane protein 2)
- FLACC1 (flagellum associated containing coiled-coil domains 1)
- FMN1 (formin 1)
- GDF5 (growth differentiation factor 5)
- GLIS1 (GLIS family zinc finger 1)
- H1-1 (H1.1 linker histone, cluster member)
- HTR7 (5-hydroxytryptamine receptor 7)
- IGSF5 (immunoglobulin superfamily member 5)
- IL1R1 (interleukin 1 receptor type 1)
- IL31RA (interleukin 31 receptor A)
- JAM2 (junctional adhesion molecule 2)
- KCNE4 (potassium voltage-gated channel subfamily E regulatory subunit 4)
- KCNMA1 (potassium calcium-activated channel subfamily M alpha 1)
- KRABD1 (KRAB domain containing 1)
- LINC00242 (long independently transcribed non-coding RNA 242)
- LOC100134259
- LOC100505758
- LOC100507165
- LOC100507226
- LOC100507257
- LRRC15 (leucine rich repeat containing 15)
- MC5R (melanocortin 5 receptor)
- MEG3 (maternally expressed 3)
- MINAR1 (membrane integral NOTCH2 associated receptor 1)
- MMP3 (matrix metallopeptidase 3)
- MRGPRF (MAS related GPR family member F)
- NDP (norrin cystine knot growth factor NDP)
- NGF (nerve growth factor)
- NHERF2 (NHERF family PDZ scaffold protein 2)
- NKX3-2 (NK3 homeobox 2)
- NTF3 (neurotrophin 3)
- NTM (neurotrimin)
- NTRK3 (neurotrophic receptor tyrosine kinase 3)
- OLFML3 (olfactomedin like 3)
- PANX3 (pannexin 3)
- PCDHB12 (protocadherin beta 12)
- PCDHB17P (protocadherin beta 17 pseudogene)
- PCDHB8 (protocadherin beta 8)
- PDGFRA (platelet derived growth factor receptor alpha)
- PDLIM2 (PDZ and LIM domain 2)
- PTGFR (prostaglandin F receptor)
- RHOJ (ras homolog family member J)
- RUNX2 (RUNX family transcription factor 2)
- SLC9A5 (solute carrier family 9 member A5)
- SNORD114-3 (small nucleolar RNA, C/D box 114-3)
- SNX21 (sorting nexin family member 21)
- SPATA9 (spermatogenesis associated 9)
- SPTLC3 (serine palmitoyltransferase long chain base subunit 3)
- TBX15 (T-box transcription factor 15)
- TEX36 (testis expressed 36)
- TEX47 (testis expressed 47)
- THY1 (Thy-1 cell surface antigen)
- TMEM119 (transmembrane protein 119)
- TWIST2 (twist family bHLH transcription factor 2)
- ULBP1 (UL16 binding protein 1)

Gene list: 42MGBA CENTRAL NERVOUS SYSTEM
